Organism: Mus musculus
Source: TFLink, small- and large-scale evidence

Targets (3):
Mavs Rap1b Runx2

Transcription factor: Smurf2 (SMAD specific E3 ubiquitin protein ligase 2)
